microRNA set: negative regulation of apoptotic process (GO:0043066) (part 2 of 2)
Species: Homo sapiens
Database: miEAA, GO Annotations indirect mature

microRNAs, continued:
hsa-miR-1285-5p, hsa-miR-6511a-3p, hsa-miR-454-3p, hsa-miR-33a-5p, hsa-miR-889-5p, hsa-miR-6501-3p, hsa-miR-885-5p, hsa-miR-5704, hsa-miR-6881-5p, hsa-miR-6068, hsa-miR-4436a, hsa-miR-1290, hsa-miR-6824-5p, hsa-miR-4270, hsa-miR-181d-3p, hsa-miR-186-3p, hsa-miR-422a, hsa-miR-921, hsa-miR-6079, hsa-miR-4728-5p, hsa-miR-3157-3p, hsa-miR-4473, hsa-miR-6756-3p, hsa-miR-29a-5p, hsa-miR-4764-5p,
hsa-miR-3658, hsa-miR-141-3p, hsa-miR-6756-5p, hsa-miR-8065, hsa-miR-541-3p, hsa-miR-589-3p, hsa-miR-6808-3p, hsa-miR-655-3p, hsa-miR-526b-5p, hsa-miR-30d-3p, hsa-miR-3140-3p, hsa-miR-1273h-5p, hsa-miR-155-3p, hsa-miR-3178, hsa-miR-1250-5p, hsa-miR-4734, hsa-miR-629-5p, hsa-miR-2114-3p, hsa-let-7c-5p, hsa-miR-539-5p, hsa-miR-6813-3p, hsa-miR-181c-3p, hsa-miR-3613-5p, hsa-miR-4533, hsa-miR-132-3p,
hsa-miR-517a-3p, hsa-miR-195-5p, hsa-miR-584-3p, hsa-miR-3150b-3p, hsa-miR-410-3p, hsa-miR-3691-3p, hsa-miR-765, hsa-miR-939-3p, hsa-miR-208a-5p, hsa-miR-646, hsa-miR-1270, hsa-miR-4739, hsa-miR-4698, hsa-miR-6892-5p, hsa-miR-1914-5p, hsa-miR-889-3p, hsa-miR-517-5p, hsa-miR-4474-3p, hsa-miR-6505-5p, hsa-miR-3164, hsa-miR-6847-5p, hsa-miR-549a-3p, hsa-miR-561-3p, hsa-miR-17-3p, hsa-miR-4680-3p,
hsa-miR-4733-5p, hsa-miR-200c-5p, hsa-miR-4654, hsa-miR-6867-3p, hsa-miR-4534, hsa-miR-6073, hsa-miR-338-3p, hsa-miR-512-5p, hsa-miR-30e-3p, hsa-miR-3620-3p, hsa-miR-1972, hsa-miR-4793-3p, hsa-miR-2467-3p, hsa-miR-4264, hsa-miR-1304-5p, hsa-miR-766-5p, hsa-miR-149-5p, hsa-miR-217-5p, hsa-miR-664b-5p, hsa-miR-1915-3p, hsa-miR-33b-5p, hsa-miR-3916, hsa-miR-4314, hsa-miR-7847-3p, hsa-miR-211-3p,
hsa-miR-520g-3p, hsa-miR-2116-5p, hsa-miR-381-5p, hsa-miR-1910-3p, hsa-miR-490-5p, hsa-miR-6509-3p, hsa-miR-6880-5p, hsa-miR-4447, hsa-miR-4293, hsa-miR-4323, hsa-miR-4511, hsa-miR-1298-3p, hsa-miR-548w, hsa-miR-5047, hsa-miR-4324, hsa-miR-6761-5p, hsa-miR-340-3p, hsa-miR-20a-5p, hsa-miR-6770-5p, hsa-miR-6859-5p, hsa-miR-4286, hsa-miR-6879-5p, hsa-miR-518e-5p, hsa-miR-4512, hsa-miR-6741-5p,
hsa-miR-8485, hsa-miR-3618, hsa-miR-675-3p, hsa-miR-128-3p, hsa-miR-4776-3p, hsa-miR-3921, hsa-miR-3652, hsa-miR-6891-3p, hsa-miR-6746-5p, hsa-miR-1193, hsa-miR-1272, hsa-miR-3200-3p, hsa-miR-6826-3p, hsa-miR-579-3p, hsa-miR-3911, hsa-miR-6831-5p, hsa-miR-654-5p, hsa-miR-148a-3p, hsa-miR-3120-5p, hsa-miR-512-3p, hsa-miR-4796-5p, hsa-miR-378a-5p, hsa-miR-4715-5p, hsa-miR-4687-3p, hsa-miR-3156-5p,
hsa-miR-3074-5p, hsa-miR-378f, hsa-miR-362-3p, hsa-miR-1255b-5p, hsa-miR-548ae-3p, hsa-miR-302a-3p, hsa-miR-4640-5p, hsa-miR-34b-5p, hsa-miR-520d-5p, hsa-miR-942-3p, hsa-miR-3168, hsa-miR-1250-3p, hsa-miR-6513-3p, hsa-miR-670-3p, hsa-miR-4476, hsa-miR-6505-3p, hsa-miR-4701-3p, hsa-miR-3927-3p, hsa-miR-3156-3p, hsa-miR-4458, hsa-miR-548t-5p, hsa-miR-6516-5p, hsa-miR-3619-3p, hsa-miR-593-5p, hsa-miR-371a-5p,
hsa-miR-218-2-3p, hsa-miR-99b-3p, hsa-miR-6744-3p, hsa-miR-2861, hsa-let-7f-2-3p, hsa-miR-23a-3p, hsa-miR-4760-5p, hsa-miR-3192-5p, hsa-miR-216b-3p, hsa-miR-6884-5p, hsa-miR-3692-5p, hsa-miR-7702, hsa-miR-4708-3p, hsa-miR-891a-3p, hsa-miR-8072, hsa-miR-885-3p, hsa-miR-4735-5p, hsa-miR-676-3p, hsa-miR-7973, hsa-miR-3689e, hsa-miR-1299, hsa-miR-4646-3p, hsa-miR-190a-3p, hsa-miR-7108-3p, hsa-miR-4689,
hsa-miR-6784-3p, hsa-miR-3611, hsa-miR-1277-5p, hsa-miR-4659b-3p, hsa-miR-518c-5p, hsa-miR-3664-5p, hsa-miR-1229-5p, hsa-miR-939-5p, hsa-miR-7843-3p, hsa-miR-1976, hsa-miR-524-5p, hsa-miR-495-3p, hsa-miR-431-5p, hsa-miR-10b-3p, hsa-miR-6885-5p, hsa-miR-4797-5p, hsa-miR-891b, hsa-miR-146a-5p, hsa-miR-3913-5p, hsa-miR-302f, hsa-miR-4679, hsa-miR-3681-3p, hsa-miR-339-5p, hsa-miR-139-3p, hsa-miR-4695-5p,
hsa-miR-4296, hsa-miR-548d-5p, hsa-miR-3672, hsa-miR-6775-5p, hsa-miR-376a-2-5p, hsa-miR-4433a-3p, hsa-miR-4494, hsa-miR-5697, hsa-miR-4801, hsa-miR-184, hsa-miR-1256, hsa-miR-519e-5p, hsa-miR-7153-5p, hsa-miR-6874-3p, hsa-miR-3194-5p, hsa-miR-4752, hsa-miR-3182, hsa-miR-7155-5p, hsa-miR-7157-5p, hsa-miR-548ay-3p, hsa-miR-449c-5p, hsa-miR-718, hsa-miR-8055, hsa-miR-4744, hsa-miR-4518,
hsa-miR-556-3p, hsa-miR-6821-5p, hsa-miR-147a, hsa-miR-223-3p, hsa-miR-599, hsa-miR-6512-3p, hsa-miR-6816-5p, hsa-miR-191-5p, hsa-miR-451b, hsa-miR-875-5p, hsa-miR-4768-5p, hsa-miR-3936, hsa-miR-527, hsa-miR-1305, hsa-miR-411-3p, hsa-miR-6503-3p, hsa-miR-6768-3p, hsa-miR-4253, hsa-miR-548s, hsa-miR-133a-3p, hsa-miR-874-5p, hsa-miR-204-5p, hsa-miR-509-3p, hsa-miR-5193, hsa-miR-6845-3p,
hsa-miR-135a-3p, hsa-miR-128-1-5p, hsa-miR-370-5p, hsa-miR-513a-5p, hsa-miR-6133, hsa-miR-4329, hsa-miR-214-5p, hsa-miR-587, hsa-miR-26a-5p, hsa-miR-455-3p, hsa-miR-1238-5p, hsa-miR-8071, hsa-miR-3127-3p, hsa-miR-331-3p, hsa-miR-548b-5p, hsa-miR-8066, hsa-miR-10b-5p, hsa-miR-3120-3p, hsa-miR-4499, hsa-miR-6506-5p, hsa-miR-206, hsa-miR-5691, hsa-miR-6829-3p, hsa-miR-5001-3p, hsa-miR-31-3p,
hsa-miR-371b-5p, hsa-miR-140-3p, hsa-miR-4757-3p, hsa-miR-5572, hsa-miR-5581-3p, hsa-miR-4667-5p, hsa-miR-649, hsa-miR-3150a-3p, hsa-miR-5589-3p, hsa-miR-507, hsa-miR-6813-5p, hsa-miR-6515-3p, hsa-miR-7114-5p, hsa-miR-5701, hsa-miR-3689c, hsa-miR-6843-3p, hsa-miR-362-5p, hsa-miR-8056, hsa-miR-4524b-5p, hsa-miR-298, hsa-miR-378d, hsa-miR-4644, hsa-miR-941, hsa-miR-146b-5p, hsa-miR-6895-3p,
hsa-miR-4735-3p, hsa-miR-95-5p, hsa-miR-637, hsa-miR-4671-3p, hsa-miR-522-3p, hsa-miR-3688-3p, hsa-miR-924, hsa-miR-4724-3p, hsa-miR-760, hsa-miR-149-3p, hsa-miR-6835-5p, hsa-miR-4438, hsa-miR-548o-5p, hsa-miR-5589-5p, hsa-miR-181a-5p, hsa-miR-4503, hsa-miR-758-5p, hsa-miR-132-5p, hsa-miR-548aj-5p, hsa-miR-2277-5p, hsa-miR-374b-3p, hsa-miR-222-3p, hsa-miR-96-5p, hsa-miR-4446-5p, hsa-miR-548ar-5p,
hsa-miR-7111-3p, hsa-miR-6858-3p, hsa-miR-5590-3p, hsa-miR-6842-3p, hsa-miR-4320, hsa-miR-3915, hsa-miR-8062, hsa-miR-6715a-3p, hsa-miR-6716-5p, hsa-miR-6791-5p, hsa-miR-595, hsa-miR-6759-5p, hsa-miR-4777-5p, hsa-miR-5590-5p, hsa-miR-4639-3p, hsa-miR-634, hsa-miR-545-3p, hsa-miR-5685, hsa-miR-1304-3p, hsa-miR-3667-3p, hsa-miR-485-5p, hsa-miR-522-5p, hsa-miR-3975, hsa-miR-7853-5p, hsa-miR-4666a-3p,
hsa-miR-4775, hsa-miR-4749-3p, hsa-miR-4437, hsa-miR-520a-5p, hsa-miR-324-5p, hsa-miR-660-5p, hsa-miR-6877-3p, hsa-miR-3919, hsa-miR-4520-3p, hsa-miR-323b-3p, hsa-miR-409-3p, hsa-miR-5588-3p, hsa-miR-4725-5p, hsa-miR-8085, hsa-miR-4710, hsa-miR-675-5p, hsa-miR-5699-3p, hsa-miR-5187-5p, hsa-miR-3154, hsa-miR-496, hsa-miR-4271, hsa-miR-5588-5p, hsa-miR-627-5p, hsa-miR-3674, hsa-miR-4649-5p,
hsa-miR-4284, hsa-miR-3185, hsa-miR-153-3p, hsa-miR-4751, hsa-miR-3145-5p, hsa-miR-1245b-5p, hsa-miR-6750-5p, hsa-miR-6793-3p, hsa-miR-3689b-5p, hsa-miR-150-5p, hsa-miR-4745-3p, hsa-miR-4452, hsa-miR-6811-5p, hsa-miR-548as-5p, hsa-miR-143-5p, hsa-miR-196b-5p, hsa-miR-1225-5p, hsa-miR-1224-5p, hsa-miR-3195, hsa-miR-6833-5p, hsa-miR-6817-3p, hsa-miR-3158-5p, hsa-miR-4800-5p, hsa-miR-523-5p, hsa-miR-193b-3p,
hsa-miR-6763-5p, hsa-miR-4475, hsa-miR-544b, hsa-miR-664b-3p, hsa-miR-6808-5p, hsa-miR-5700, hsa-miR-5000-5p, hsa-miR-6742-3p, hsa-miR-3654, hsa-miR-6876-5p, hsa-miR-3978, hsa-miR-6795-3p, hsa-miR-122-5p, hsa-miR-597-3p, hsa-miR-4799-5p, hsa-miR-4529-5p, hsa-miR-551a, hsa-miR-6809-3p, hsa-miR-208b-5p, hsa-miR-6796-3p, hsa-miR-5197-3p, hsa-miR-342-3p, hsa-miR-4282, hsa-miR-1915-5p, hsa-miR-508-5p,
hsa-miR-218-1-3p, hsa-miR-320d, hsa-miR-6739-3p, hsa-miR-3689b-3p, hsa-miR-3972, hsa-miR-7156-3p, hsa-miR-1287-3p, hsa-miR-548aq-5p, hsa-miR-3150a-5p, hsa-miR-4516, hsa-miR-4423-3p, hsa-miR-6827-3p, hsa-miR-6777-5p, hsa-miR-506-3p, hsa-miR-28-3p, hsa-miR-4257, hsa-miR-668-5p, hsa-miR-4304, hsa-miR-2113, hsa-miR-1185-5p, hsa-miR-6775-3p, hsa-miR-578, hsa-miR-135b-3p, hsa-miR-3152-3p, hsa-miR-4782-3p,
hsa-miR-4634, hsa-miR-483-3p, hsa-miR-4670-3p, hsa-miR-525-5p, hsa-miR-106b-3p, hsa-miR-16-1-3p, hsa-miR-515-3p, hsa-miR-1258, hsa-miR-1910-5p, hsa-miR-488-5p, hsa-miR-4450, hsa-miR-4291, hsa-miR-6876-3p, hsa-miR-6862-5p, hsa-miR-542-5p, hsa-miR-4632-3p, hsa-miR-513a-3p, hsa-miR-8084, hsa-miR-767-3p, hsa-miR-363-5p, hsa-miR-6076, hsa-miR-5586-5p, hsa-miR-548bb-3p, hsa-miR-6734-5p, hsa-miR-486-3p,
hsa-miR-5694, hsa-miR-23a-5p, hsa-miR-1913, hsa-miR-1827, hsa-miR-4501, hsa-miR-5010-3p, hsa-miR-663b, hsa-miR-550a-3-5p, hsa-miR-6514-5p, hsa-miR-3616-3p, hsa-miR-545-5p, hsa-miR-1227-3p, hsa-miR-4310, hsa-let-7a-2-3p, hsa-miR-6773-5p, hsa-miR-219b-3p, hsa-miR-22-5p, hsa-miR-632, hsa-miR-548y, hsa-miR-548aj-3p, hsa-miR-6504-3p, hsa-miR-4691-5p, hsa-miR-5192, hsa-miR-6844, hsa-miR-137-3p,
hsa-miR-7844-5p, hsa-miR-526a-5p, hsa-miR-6740-5p, hsa-miR-3944-5p, hsa-miR-6739-5p, hsa-miR-3122, hsa-miR-6855-3p, hsa-miR-671-5p, hsa-miR-301a-5p, hsa-miR-1205, hsa-miR-514a-5p, hsa-miR-92a-3p, hsa-miR-4495, hsa-miR-346, hsa-miR-2355-3p, hsa-miR-6873-3p, hsa-miR-4275, hsa-let-7i-5p, hsa-miR-3142, hsa-miR-4755-5p, hsa-miR-22-3p, hsa-miR-30c-2-3p, hsa-miR-3200-5p, hsa-miR-1-5p, hsa-miR-4755-3p,
hsa-miR-376a-5p, hsa-miR-1307-3p, hsa-miR-516b-5p, hsa-miR-1538, hsa-miR-1228-5p, hsa-miR-6787-3p, hsa-miR-7156-5p, hsa-miR-4783-3p, hsa-miR-6764-5p, hsa-miR-4999-3p, hsa-miR-33a-3p, hsa-miR-3914, hsa-miR-4646-5p, hsa-miR-6728-5p, hsa-miR-10a-3p, hsa-miR-518d-3p, hsa-miR-640, hsa-miR-6783-5p, hsa-miR-3714, hsa-miR-2682-3p, hsa-miR-2052, hsa-miR-4697-5p, hsa-miR-224-3p, hsa-miR-543, hsa-miR-377-3p,
hsa-miR-6866-5p, hsa-let-7b-5p, hsa-miR-148b-5p, hsa-miR-4742-5p, hsa-miR-3159, hsa-miR-7856-5p, hsa-miR-8054, hsa-miR-4638-3p, hsa-miR-4662b, hsa-miR-152-5p, hsa-miR-466, hsa-miR-1252-3p, hsa-miR-4307, hsa-miR-628-3p, hsa-miR-301b-3p, hsa-miR-3133, hsa-miR-4496, hsa-miR-5682, hsa-miR-26a-2-3p, hsa-miR-6727-3p, hsa-miR-6774-5p, hsa-miR-3655, hsa-miR-7109-5p, hsa-miR-6819-5p, hsa-miR-944,
hsa-let-7a-3p, hsa-miR-4480, hsa-miR-541-5p, hsa-miR-4535, hsa-miR-3194-3p, hsa-miR-4757-5p, hsa-let-7c-3p, hsa-miR-6894-5p, hsa-miR-519a-3p, hsa-miR-30c-1-3p, hsa-miR-5571-5p, hsa-miR-7159-5p, hsa-miR-6855-5p, hsa-miR-661, hsa-miR-1265, hsa-miR-3135b, hsa-miR-664a-3p, hsa-miR-182-3p, hsa-miR-6864-5p, hsa-miR-1323, hsa-miR-320c, hsa-miR-520h, hsa-miR-6823-5p, hsa-miR-4325, hsa-miR-3184-5p,
hsa-miR-568, hsa-miR-363-3p, hsa-miR-4283, hsa-miR-6881-3p, hsa-miR-877-3p, hsa-miR-548ap-5p, hsa-miR-6747-3p, hsa-miR-181c-5p, hsa-miR-3924, hsa-miR-99b-5p, hsa-miR-3682-5p, hsa-miR-6766-3p, hsa-miR-192-5p, hsa-miR-6762-5p, hsa-miR-500a-3p, hsa-miR-526b-3p, hsa-miR-6797-5p, hsa-miR-6765-5p, hsa-miR-371b-3p, hsa-miR-583, hsa-miR-150-3p, hsa-miR-15b-5p, hsa-miR-6728-3p, hsa-miR-8074, hsa-miR-188-5p,
hsa-miR-4772-3p, hsa-miR-4745-5p, hsa-miR-7158-5p, hsa-miR-4316, hsa-miR-4479, hsa-miR-550a-3p, hsa-miR-3180, hsa-miR-8070, hsa-miR-4782-5p, hsa-miR-590-5p, hsa-miR-24-2-5p, hsa-miR-551b-5p, hsa-miR-4519, hsa-miR-4688, hsa-miR-301b-5p, hsa-miR-6719-3p, hsa-miR-1283, hsa-miR-6864-3p, hsa-let-7b-3p, hsa-miR-144-3p, hsa-miR-1295b-5p, hsa-miR-2276-3p, hsa-miR-548j-3p, hsa-miR-30c-5p, hsa-miR-7515,
hsa-miR-5001-5p, hsa-miR-6834-5p, hsa-miR-4712-5p, hsa-miR-29b-2-5p, hsa-miR-3189-3p, hsa-miR-3174, hsa-miR-4433a-5p, hsa-miR-4707-3p, hsa-miR-548f-5p, hsa-miR-4645-5p, hsa-miR-6511a-5p, hsa-miR-193a-5p, hsa-miR-154-3p, hsa-miR-6883-3p, hsa-miR-1303, hsa-miR-6499-3p, hsa-miR-548z, hsa-miR-208a-3p, hsa-miR-4691-3p, hsa-miR-548au-3p, hsa-miR-6783-3p, hsa-miR-5706, hsa-miR-4641, hsa-miR-6818-5p, hsa-miR-510-5p,
hsa-miR-4492, hsa-miR-15a-3p, hsa-miR-302b-5p, hsa-miR-101-3p, hsa-miR-6075, hsa-miR-942-5p, hsa-miR-4700-3p, hsa-miR-582-5p, hsa-miR-4657, hsa-miR-4703-3p, hsa-miR-3621, hsa-miR-8081, hsa-miR-3678-3p, hsa-miR-6510-3p, hsa-miR-5000-3p, hsa-miR-892a, hsa-miR-615-3p, hsa-miR-1200, hsa-miR-4715-3p, hsa-miR-199a-5p, hsa-miR-6866-3p, hsa-miR-205-5p, hsa-miR-548p, hsa-miR-628-5p, hsa-miR-518f-5p,
hsa-miR-6745, hsa-miR-6741-3p, hsa-miR-6804-5p, hsa-miR-6867-5p, hsa-miR-200b-3p, hsa-miR-105-5p, hsa-miR-576-5p, hsa-miR-223-5p, hsa-miR-7109-3p, hsa-miR-380-5p, hsa-miR-6800-5p, hsa-miR-4680-5p, hsa-miR-548e-5p, hsa-miR-1912-3p, hsa-miR-6726-3p, hsa-miR-3675-5p, hsa-miR-934, hsa-miR-6802-5p, hsa-miR-5089-5p, hsa-miR-6769b-5p, hsa-miR-767-5p, hsa-miR-5582-3p, hsa-miR-548ao-5p, hsa-miR-328-3p, hsa-miR-4435,
hsa-miR-664a-5p, hsa-miR-616-3p, hsa-miR-6790-3p, hsa-miR-597-5p, hsa-miR-8087, hsa-miR-6722-3p, hsa-miR-6832-5p, hsa-miR-4439, hsa-miR-6134, hsa-miR-601, hsa-miR-378j, hsa-miR-4498, hsa-miR-6850-3p, hsa-miR-4524b-3p, hsa-miR-224-5p, hsa-miR-31-5p, hsa-miR-518a-5p, hsa-miR-4510, hsa-miR-6127, hsa-miR-5681a, hsa-miR-6771-3p, hsa-miR-4804-3p, hsa-miR-4317, hsa-miR-6791-3p, hsa-miR-126-3p,
hsa-miR-492, hsa-miR-6851-5p, hsa-miR-125a-3p, hsa-miR-3622b-3p, hsa-miR-4676-5p, hsa-miR-548j-5p, hsa-miR-6077, hsa-miR-4677-5p, hsa-miR-548h-3p, hsa-miR-569, hsa-miR-3163, hsa-miR-5587-5p, hsa-miR-4523, hsa-miR-615-5p, hsa-miR-409-5p, hsa-miR-302b-3p, hsa-miR-323a-5p, hsa-miR-4682, hsa-miR-6819-3p, hsa-miR-6131, hsa-miR-1909-3p, hsa-miR-6754-3p, hsa-miR-650, hsa-miR-1271-5p, hsa-miR-1185-1-3p,
hsa-miR-589-5p, hsa-miR-6887-3p, hsa-miR-30d-5p, hsa-miR-499b-3p, hsa-miR-6072, hsa-miR-4795-3p, hsa-miR-506-5p, hsa-miR-381-3p, hsa-miR-99a-5p, hsa-miR-1249-3p, hsa-miR-6803-5p, hsa-miR-4720-5p, hsa-miR-32-3p, hsa-miR-3650, hsa-miR-596, hsa-miR-4289, hsa-miR-6875-3p, hsa-miR-145-5p, hsa-miR-4780, hsa-miR-4422, hsa-miR-6071, hsa-miR-585-3p, hsa-miR-7114-3p, hsa-miR-3202, hsa-miR-5191,
hsa-miR-552-5p, hsa-miR-4727-5p, hsa-miR-6769a-5p, hsa-miR-6878-5p, hsa-miR-26a-1-3p, hsa-miR-6513-5p, hsa-miR-1208, hsa-miR-652-3p, hsa-miR-7-1-3p, hsa-miR-4790-3p, hsa-miR-6733-5p, hsa-miR-3682-3p, hsa-miR-4493, hsa-miR-4486, hsa-miR-372-5p, hsa-miR-4711-5p, hsa-miR-215-5p, hsa-miR-548ac, hsa-miR-4514, hsa-miR-4287, hsa-miR-384, hsa-miR-6516-3p, hsa-miR-548al, hsa-miR-4728-3p, hsa-miR-4489,
hsa-miR-5581-5p, hsa-miR-4661-5p, hsa-miR-204-3p, hsa-miR-6759-3p, hsa-miR-153-5p, hsa-miR-130a-3p, hsa-miR-138-2-3p, hsa-miR-6841-5p, hsa-miR-4659b-5p, hsa-miR-657, hsa-miR-3176, hsa-miR-6504-5p, hsa-miR-16-5p, hsa-miR-199b-3p, hsa-miR-134-5p, hsa-miR-548a-5p, hsa-miR-502-5p, hsa-miR-5090, hsa-miR-1266-5p, hsa-miR-6828-5p, hsa-miR-6750-3p, hsa-miR-3146, hsa-miR-521, hsa-miR-6868-5p, hsa-miR-4295,
hsa-miR-892c-3p, hsa-miR-100-5p, hsa-miR-1298-5p, hsa-miR-4695-3p, hsa-miR-4468, hsa-miR-4708-5p, hsa-miR-4513, hsa-miR-548k, hsa-miR-876-3p, hsa-miR-5591-5p, hsa-miR-5571-3p, hsa-miR-378h, hsa-miR-4763-3p, hsa-miR-4466, hsa-miR-592, hsa-miR-27b-5p, hsa-miR-6753-3p, hsa-miR-4700-5p, hsa-miR-6880-3p, hsa-miR-4789-5p, hsa-miR-7154-3p, hsa-miR-5688, hsa-miR-4506, hsa-miR-6869-5p, hsa-miR-611,
hsa-miR-6857-5p, hsa-miR-548ao-3p, hsa-miR-4699-3p, hsa-miR-4488, hsa-miR-4429, hsa-miR-6812-5p, hsa-miR-3926, hsa-miR-6514-3p, hsa-miR-8077, hsa-miR-4490, hsa-miR-423-3p, hsa-miR-6807-3p, hsa-miR-6753-5p, hsa-miR-504-5p, hsa-miR-452-3p, hsa-miR-665, hsa-miR-450a-5p, hsa-miR-151b, hsa-miR-5696, hsa-miR-141-5p, hsa-miR-4650-3p, hsa-miR-371a-3p, hsa-miR-4781-3p, hsa-miR-4681, hsa-miR-21-5p,
hsa-miR-6842-5p, hsa-miR-493-5p, hsa-miR-210-3p, hsa-miR-937-5p, hsa-miR-411-5p, hsa-miR-15b-3p, hsa-miR-5007-5p, hsa-miR-6129, hsa-miR-6757-3p, hsa-miR-5693, hsa-miR-6838-3p, hsa-miR-1343-5p, hsa-miR-6780a-3p, hsa-miR-550a-5p, hsa-miR-6732-3p, hsa-miR-4713-3p, hsa-miR-3188, hsa-miR-6501-5p, hsa-miR-633, hsa-miR-497-5p, hsa-miR-16-2-3p, hsa-miR-4474-5p, hsa-miR-6848-3p, hsa-miR-1257, hsa-miR-744-3p,
hsa-miR-5186, hsa-miR-5006-3p, hsa-miR-571, hsa-miR-1237-5p, hsa-miR-711, hsa-miR-6849-5p, hsa-miR-519a-5p, hsa-miR-4424, hsa-miR-5683, hsa-miR-182-5p, hsa-miR-7160-5p, hsa-miR-5695, hsa-miR-3688-5p, hsa-miR-4268, hsa-miR-29a-3p, hsa-miR-138-5p, hsa-miR-320b, hsa-miR-6743-5p, hsa-miR-548ae-5p, hsa-miR-548g-3p, hsa-miR-5094, hsa-miR-130a-5p, hsa-miR-4753-3p, hsa-miR-4254, hsa-miR-635,
hsa-miR-134-3p, hsa-miR-4772-5p, hsa-miR-8053, hsa-miR-488-3p, hsa-miR-9500, hsa-miR-139-5p, hsa-miR-505-3p, hsa-miR-4747-3p, hsa-miR-3153, hsa-miR-6824-3p, hsa-miR-6893-5p, hsa-miR-3612, hsa-miR-2467-5p, hsa-miR-4724-5p, hsa-miR-1247-3p, hsa-miR-6793-5p, hsa-miR-2681-5p, hsa-miR-758-3p, hsa-miR-6826-5p, hsa-miR-5580-3p, hsa-miR-513b-5p, hsa-miR-374c-5p, hsa-miR-4793-5p, hsa-miR-6732-5p, hsa-miR-4717-3p,
hsa-miR-92a-2-5p, hsa-miR-548ax, hsa-miR-3910, hsa-miR-378e, hsa-miR-6749-3p, hsa-miR-764, hsa-miR-183-5p, hsa-miR-375-3p, hsa-miR-125b-5p, hsa-miR-1291, hsa-miR-373-5p, hsa-miR-509-5p, hsa-miR-3667-5p, hsa-miR-3679-3p, hsa-miR-5692a, hsa-miR-212-3p, hsa-miR-6736-5p, hsa-miR-5585-3p, hsa-miR-3118, hsa-miR-3692-3p, hsa-miR-107, hsa-miR-548c-3p, hsa-miR-455-5p, hsa-miR-891a-5p, hsa-miR-203a-5p,
hsa-miR-6806-3p, hsa-miR-5189-3p, hsa-let-7f-1-3p, hsa-miR-328-5p, hsa-miR-2054, hsa-miR-4746-3p, hsa-miR-30a-3p, hsa-miR-3622a-3p, hsa-miR-3116, hsa-miR-6887-5p, hsa-miR-4302, hsa-miR-6840-3p, hsa-miR-34c-3p, hsa-miR-6836-3p, hsa-miR-5586-3p, hsa-miR-612, hsa-miR-5692c, hsa-miR-6825-3p, hsa-miR-4799-3p, hsa-miR-1324, hsa-miR-4505, hsa-miR-5699-5p, hsa-miR-1275, hsa-miR-6764-3p, hsa-miR-4445-5p,
hsa-miR-1284, hsa-miR-500a-5p, hsa-miR-4696, hsa-miR-4537, hsa-miR-188-3p, hsa-miR-329-3p, hsa-miR-6738-3p, hsa-miR-6862-3p, hsa-miR-518b, hsa-miR-181b-2-3p, hsa-miR-3150b-5p, hsa-miR-499a-5p, hsa-miR-4463, hsa-miR-613, hsa-miR-6833-3p, hsa-miR-3679-5p, hsa-miR-3529-3p, hsa-miR-651-3p, hsa-miR-5190, hsa-miR-3126-5p, hsa-miR-558, hsa-miR-3144-3p, hsa-miR-330-5p, hsa-miR-6730-5p, hsa-miR-8089,
hsa-miR-4524a-3p, hsa-miR-4428, hsa-miR-552-3p, hsa-miR-6882-5p, hsa-miR-4288, hsa-miR-3941, hsa-miR-630, hsa-miR-202-5p, hsa-miR-2277-3p, hsa-miR-1271-3p, hsa-miR-5194, hsa-miR-4787-3p, hsa-miR-888-3p, hsa-miR-5088-5p, hsa-let-7d-5p, hsa-miR-1263, hsa-miR-625-5p, hsa-miR-379-5p, hsa-miR-3177-5p, hsa-miR-3065-5p, hsa-miR-3942-3p, hsa-miR-127-5p, hsa-miR-6888-5p, hsa-miR-124-3p, hsa-miR-130b-3p,
hsa-miR-1286, hsa-miR-876-5p, hsa-miR-1224-3p, hsa-miR-548az-5p, hsa-miR-6511b-5p, hsa-miR-6730-3p, hsa-miR-1228-3p, hsa-miR-125b-1-3p
